Organism: Drosophila melanogaster
Source: FlyEnrichr library GO Biological Process 2018
Set type: genes annotated to a Gene Ontology biological process

Genes (21):
sn, DAAM, Sb, Rho1, Src42A, ctp, Rac1, Rac2, wash, jvl, f, ed, Src64B, CG10984, FER, Actn, hts, Fim, IRSp53, jv, Mtl

Gene set: actin filament bundle assembly (GO:0051017)
